UHMK1 (U2AF homology motif kinase 1)
Homo sapiens, KEA3, PhosD.All library

Content: substrates predicted by PhosD

Predicted substrates (129):
- ABL1 (ABL proto-oncogene 1, non-receptor tyrosine kinase)
- ACACB (acetyl-CoA carboxylase beta)
- AIRE (autoimmune regulator)
- AKT1 (AKT serine/threonine kinase 1)
- AMPH (amphiphysin)
- ANKRD28 (ankyrin repeat domain 28)
- APC (APC regulator of Wnt signaling pathway)
- ARRB1 (arrestin beta 1)
- ATM (ATM serine/threonine kinase)
- AURKB (aurora kinase B)
- BARD1 (BRCA1 associated RING domain 1)
- BCAR1 (BCAR1 scaffold protein, Cas family member)
- BIN1 (bridging integrator 1)
- CAMK1 (calcium/calmodulin dependent protein kinase I)
- CDK1 (cyclin dependent kinase 1)
- CDK5 (cyclin dependent kinase 5)
- CDKN2A (cyclin dependent kinase inhibitor 2A)
- CHEK1 (checkpoint kinase 1)
- CHEK2 (checkpoint kinase 2)
- COP1 (COP1 E3 ubiquitin ligase)
- CRK (CRK proto-oncogene, adaptor protein)
- CSNK1A1 (casein kinase 1 alpha 1)
- CTNNB1 (catenin beta 1)
- EGFR (epidermal growth factor receptor)
- ELAVL1 (ELAV like RNA binding protein 1)
- ERBB2 (erb-b2 receptor tyrosine kinase 2)
- EWSR1 (EWS RNA binding protein 1)
- FHL1 (four and a half LIM domains 1)
- FN1 (fibronectin 1)
- FUS (FUS DNA/RNA binding protein)
- FYN (FYN proto-oncogene, Src family tyrosine kinase)
- GAS7 (growth arrest specific 7)
- GRB2 (growth factor receptor bound protein 2)
- GSK3A (glycogen synthase kinase 3 alpha)
- GSK3B (glycogen synthase kinase 3 beta)
- HDAC6 (histone deacetylase 6)
- HIPK3 (homeodomain interacting protein kinase 3)
- HLCS (holocarboxylase synthetase)
- HNRNPF (heterogeneous nuclear ribonucleoprotein F)
- HNRNPH1 (heterogeneous nuclear ribonucleoprotein H1)
- HNRNPH2 (heterogeneous nuclear ribonucleoprotein H2)
- HNRNPK (heterogeneous nuclear ribonucleoprotein K)
- ITSN2 (intersectin 2)
- JUP (junction plakoglobin)
- KALRN (kalirin RhoGEF kinase)
- KPNA3 (karyopherin subunit alpha 3)
- LASP1 (LIM and SH3 protein 1)
- LATS1 (large tumor suppressor kinase 1)
- LCK (LCK proto-oncogene, Src family tyrosine kinase)
- LIMS1 (LIM zinc finger domain containing 1)
- LRSAM1 (leucine rich repeat and sterile alpha motif containing 1)
- MAPK14 (mitogen-activated protein kinase 14)
- MAPK3 (mitogen-activated protein kinase 3)
- MAPK6 (mitogen-activated protein kinase 6)
- MAPK8 (mitogen-activated protein kinase 8)
- MAPK9 (mitogen-activated protein kinase 9)
- MDM4 (MDM4 regulator of p53)
- MKRN3 (makorin ring finger protein 3)
- MMS19 (MMS19 cytosolic iron-sulfur assembly component)
- MNAT1 (MNAT1 component of CDK activating kinase)
- NEBL (nebulette)
- NEDD9 (neural precursor cell expressed, developmentally down-regulated 9)
- NFKB1 (nuclear factor kappa B subunit 1)
- NFKB2 (nuclear factor kappa B subunit 2)
- NUP153 (nucleoporin 153)
- NXF1 (nuclear RNA export factor 1)
- NXF3 (nuclear RNA export factor 3)
- PAK2 (p21 (RAC1) activated kinase 2)
- PAK3 (p21 (RAC1) activated kinase 3)
- PAM (peptidylglycine alpha-amidating monooxygenase)
- PASK (PAS domain containing serine/threonine kinase)
- PIK3R1 (phosphoinositide-3-kinase regulatory subunit 1)
- PLCG1 (phospholipase C gamma 1)
- PPARGC1A (PPARG coactivator 1 alpha)
- PPP1R13L (protein phosphatase 1 regulatory subunit 13 like)
- PRKAA1 (protein kinase AMP-activated catalytic subunit alpha 1)
- PRKACA (protein kinase cAMP-activated catalytic subunit alpha)
- PRKCA (protein kinase C alpha)
- PRKD2 (protein kinase D2)
- PRKG1 (protein kinase cGMP-dependent 1)
- PSMD2 (proteasome 26S subunit ubiquitin receptor, non-ATPase 2)
- RANBP2 (RAN binding protein 2)
- RASA1 (RAS p21 protein activator 1)
- RBM10 (RNA binding motif protein 10)
- RBM17 (RNA binding motif protein 17)
- RBM4 (RNA binding motif protein 4)
- RBM7 (RNA binding motif protein 7)
- RBPMS (RNA binding protein, mRNA processing factor)
- RCC1 (regulator of chromosome condensation 1)
- RCHY1 (ring finger and CHY zinc finger domain containing 1)
- REL (REL proto-oncogene, NF-kB subunit)
- RELA (RELA proto-oncogene, NF-kB subunit)
- RELB (RELB proto-oncogene, NF-kB subunit)
- RIC8A (RIC8 guanine nucleotide exchange factor A)
- RNF2 (ring finger protein 2)
- RPH3AL (rabphilin 3A like (without C2 domains))
- RPS6KB1 (ribosomal protein S6 kinase B1)
- SF1 (splicing factor 1)
- SF3B4 (splicing factor 3b subunit 4)
- SH3GL2 (SH3 domain containing GRB2 like 2, endophilin A1)
- SPTAN1 (spectrin alpha, non-erythrocytic 1)
- SRC (SRC proto-oncogene, non-receptor tyrosine kinase)
- SRPK1 (SRSF protein kinase 1)
- SRPK2 (SRSF protein kinase 2)
- STAT1 (signal transducer and activator of transcription 1)
- STAT3 (signal transducer and activator of transcription 3)
- SYN1 (synapsin I)
- SYN3 (synapsin III)
- TAF15 (TATA-box binding protein associated factor 15)
- TBP (TATA-box binding protein)
- TES (testin LIM domain protein)
- TP53 (tumor protein p53)
- TP63 (tumor protein p63)
- TP73 (tumor protein p73)
- TRIM23 (tripartite motif containing 23)
- TRIM46 (tripartite motif containing 46)
- TRIM55 (tripartite motif containing 55)
- TRIP6 (thyroid hormone receptor interactor 6)
- TSC2 (TSC complex subunit 2)
- TTN (titin)
- U2AF2 (U2 small nuclear RNA auxiliary factor 2)
- UHMK1 (U2AF homology motif kinase 1)
- USP16 (ubiquitin specific peptidase 16)
- VAV1 (vav guanine nucleotide exchange factor 1)
- VAV3 (vav guanine nucleotide exchange factor 3)
- VCAM1 (vascular cell adhesion molecule 1)
- WNK1 (WNK lysine deficient protein kinase 1)
- XPO1 (exportin 1)
- XRCC1 (X-ray repair cross complementing 1)
